Organism: Homo sapiens
Source: miEAA, GO Annotations indirect mature

microRNAs (1373):
hsa-let-7a-2-3p, hsa-let-7a-3p, hsa-let-7a-5p, hsa-let-7b-3p, hsa-let-7b-5p, hsa-let-7c-3p, hsa-let-7c-5p, hsa-let-7d-3p, hsa-let-7d-5p, hsa-let-7e-5p, hsa-let-7f-1-3p, hsa-let-7f-2-3p, hsa-let-7f-5p, hsa-let-7g-3p, hsa-let-7g-5p, hsa-let-7i-5p, hsa-miR-1-3p, hsa-miR-1-5p, hsa-miR-100-5p, hsa-miR-101-3p, hsa-miR-101-5p, hsa-miR-103a-3p, hsa-miR-103b, hsa-miR-105-5p, hsa-miR-106a-3p,
hsa-miR-106a-5p, hsa-miR-106b-3p, hsa-miR-106b-5p, hsa-miR-107, hsa-miR-10a-5p, hsa-miR-10b-5p, hsa-miR-1179, hsa-miR-1180-3p, hsa-miR-1185-1-3p, hsa-miR-1185-2-3p, hsa-miR-1185-5p, hsa-miR-1197, hsa-miR-1205, hsa-miR-1206, hsa-miR-1208, hsa-miR-122-5p, hsa-miR-1224-3p, hsa-miR-1224-5p, hsa-miR-1225-3p, hsa-miR-1226-3p, hsa-miR-1227-3p, hsa-miR-1228-3p, hsa-miR-1228-5p, hsa-miR-1229-3p, hsa-miR-1231,
hsa-miR-1233-3p, hsa-miR-1233-5p, hsa-miR-1236-3p, hsa-miR-1238-3p, hsa-miR-1238-5p, hsa-miR-124-3p, hsa-miR-1245a, hsa-miR-1245b-3p, hsa-miR-1247-3p, hsa-miR-1250-3p, hsa-miR-1255b-2-3p, hsa-miR-1256, hsa-miR-125a-3p, hsa-miR-125b-2-3p, hsa-miR-125b-5p, hsa-miR-126-3p, hsa-miR-126-5p, hsa-miR-1260b, hsa-miR-1262, hsa-miR-1266-3p, hsa-miR-1266-5p, hsa-miR-1267, hsa-miR-1269b, hsa-miR-127-5p, hsa-miR-1270,
hsa-miR-1272, hsa-miR-1273h-3p, hsa-miR-1273h-5p, hsa-miR-1275, hsa-miR-1276, hsa-miR-1277-5p, hsa-miR-1278, hsa-miR-128-3p, hsa-miR-1281, hsa-miR-1284, hsa-miR-1285-3p, hsa-miR-1285-5p, hsa-miR-1287-3p, hsa-miR-1288-5p, hsa-miR-129-5p, hsa-miR-1291, hsa-miR-1295a, hsa-miR-1295b-3p, hsa-miR-1295b-5p, hsa-miR-1296-5p, hsa-miR-1297, hsa-miR-1298-5p, hsa-miR-1302, hsa-miR-1304-3p, hsa-miR-1305,
hsa-miR-1306-5p, hsa-miR-1307-3p, hsa-miR-130a-3p, hsa-miR-130b-3p, hsa-miR-130b-5p, hsa-miR-1321, hsa-miR-1322, hsa-miR-1323, hsa-miR-1324, hsa-miR-1343-3p, hsa-miR-1343-5p, hsa-miR-136-3p, hsa-miR-136-5p, hsa-miR-137-3p, hsa-miR-138-2-3p, hsa-miR-139-3p, hsa-miR-139-5p, hsa-miR-140-3p, hsa-miR-140-5p, hsa-miR-141-3p, hsa-miR-141-5p, hsa-miR-142-5p, hsa-miR-143-5p, hsa-miR-144-3p, hsa-miR-145-3p,
hsa-miR-145-5p, hsa-miR-1468-3p, hsa-miR-146a-5p, hsa-miR-146b-5p, hsa-miR-148a-3p, hsa-miR-148b-3p, hsa-miR-148b-5p, hsa-miR-149-3p, hsa-miR-149-5p, hsa-miR-150-5p, hsa-miR-151a-5p, hsa-miR-152-3p, hsa-miR-155-3p, hsa-miR-155-5p, hsa-miR-15a-3p, hsa-miR-15a-5p, hsa-miR-15b-5p, hsa-miR-16-1-3p, hsa-miR-16-5p, hsa-miR-17-3p, hsa-miR-17-5p, hsa-miR-181a-5p, hsa-miR-181b-5p, hsa-miR-181c-5p, hsa-miR-181d-5p,
hsa-miR-182-5p, hsa-miR-1827, hsa-miR-183-3p, hsa-miR-183-5p, hsa-miR-186-3p, hsa-miR-186-5p, hsa-miR-188-5p, hsa-miR-18a-3p, hsa-miR-18a-5p, hsa-miR-1908-3p, hsa-miR-1909-3p, hsa-miR-190a-3p, hsa-miR-191-5p, hsa-miR-1910-3p, hsa-miR-1910-5p, hsa-miR-1911-3p, hsa-miR-1912-3p, hsa-miR-1914-3p, hsa-miR-1914-5p, hsa-miR-1915-3p, hsa-miR-192-3p, hsa-miR-192-5p, hsa-miR-193a-3p, hsa-miR-193b-3p, hsa-miR-193b-5p,
hsa-miR-194-3p, hsa-miR-194-5p, hsa-miR-195-5p, hsa-miR-196a-3p, hsa-miR-196a-5p, hsa-miR-197-3p, hsa-miR-1976, hsa-miR-198, hsa-miR-19a-3p, hsa-miR-19a-5p, hsa-miR-19b-1-5p, hsa-miR-19b-2-5p, hsa-miR-19b-3p, hsa-miR-200a-3p, hsa-miR-200b-3p, hsa-miR-200c-3p, hsa-miR-200c-5p, hsa-miR-202-3p, hsa-miR-203a-3p, hsa-miR-203a-5p, hsa-miR-203b-3p, hsa-miR-203b-5p, hsa-miR-204-5p, hsa-miR-205-3p, hsa-miR-205-5p,
hsa-miR-2052, hsa-miR-2053, hsa-miR-206, hsa-miR-208a-5p, hsa-miR-208b-5p, hsa-miR-20a-5p, hsa-miR-20b-5p, hsa-miR-21-5p, hsa-miR-211-3p, hsa-miR-211-5p, hsa-miR-2110, hsa-miR-2113, hsa-miR-2114-3p, hsa-miR-2115-3p, hsa-miR-2117, hsa-miR-212-5p, hsa-miR-214-5p, hsa-miR-215-5p, hsa-miR-216a-3p, hsa-miR-216a-5p, hsa-miR-216b-5p, hsa-miR-218-2-3p, hsa-miR-218-5p, hsa-miR-219a-2-3p, hsa-miR-219b-3p,
hsa-miR-219b-5p, hsa-miR-22-3p, hsa-miR-22-5p, hsa-miR-221-3p, hsa-miR-221-5p, hsa-miR-222-3p, hsa-miR-223-5p, hsa-miR-224-5p, hsa-miR-2276-3p, hsa-miR-2278, hsa-miR-2355-3p, hsa-miR-2355-5p, hsa-miR-23a-3p, hsa-miR-23a-5p, hsa-miR-23b-3p, hsa-miR-23b-5p, hsa-miR-24-3p, hsa-miR-2467-3p, hsa-miR-25-3p, hsa-miR-25-5p, hsa-miR-2681-3p, hsa-miR-2682-3p, hsa-miR-2682-5p, hsa-miR-26a-1-3p, hsa-miR-26a-2-3p,
hsa-miR-26a-5p, hsa-miR-26b-5p, hsa-miR-27a-3p, hsa-miR-27b-3p, hsa-miR-28-5p, hsa-miR-2861, hsa-miR-296-3p, hsa-miR-297, hsa-miR-299-3p, hsa-miR-29a-3p, hsa-miR-29b-1-5p, hsa-miR-300, hsa-miR-301a-3p, hsa-miR-301b-3p, hsa-miR-302a-3p, hsa-miR-302a-5p, hsa-miR-302b-3p, hsa-miR-302c-3p, hsa-miR-302d-3p, hsa-miR-302e, hsa-miR-302f, hsa-miR-3064-5p, hsa-miR-3065-3p, hsa-miR-3074-3p, hsa-miR-30a-3p,
hsa-miR-30a-5p, hsa-miR-30b-3p, hsa-miR-30b-5p, hsa-miR-30c-1-3p, hsa-miR-30c-2-3p, hsa-miR-30c-5p, hsa-miR-30d-3p, hsa-miR-30d-5p, hsa-miR-30e-3p, hsa-miR-31-5p, hsa-miR-3115, hsa-miR-3117-5p, hsa-miR-3120-3p, hsa-miR-3120-5p, hsa-miR-3121-3p, hsa-miR-3122, hsa-miR-3124-3p, hsa-miR-3127-3p, hsa-miR-3129-3p, hsa-miR-3130-3p, hsa-miR-3130-5p, hsa-miR-3133, hsa-miR-3135b, hsa-miR-3136-3p, hsa-miR-3137,
hsa-miR-3139, hsa-miR-3140-3p, hsa-miR-3144-3p, hsa-miR-3145-3p, hsa-miR-3148, hsa-miR-3150a-3p, hsa-miR-3150a-5p, hsa-miR-3150b-3p, hsa-miR-3150b-5p, hsa-miR-3153, hsa-miR-3154, hsa-miR-3155a, hsa-miR-3155b, hsa-miR-3156-5p, hsa-miR-3157-5p, hsa-miR-3160-3p, hsa-miR-3161, hsa-miR-3162-3p, hsa-miR-3163, hsa-miR-3165, hsa-miR-3166, hsa-miR-3169, hsa-miR-3170, hsa-miR-3173-5p, hsa-miR-3174,
hsa-miR-3175, hsa-miR-3176, hsa-miR-3178, hsa-miR-3180-5p, hsa-miR-3183, hsa-miR-3184-5p, hsa-miR-3185, hsa-miR-3186-3p, hsa-miR-3187-3p, hsa-miR-3187-5p, hsa-miR-3189-3p, hsa-miR-3190-3p, hsa-miR-3190-5p, hsa-miR-3191-5p, hsa-miR-3192-3p, hsa-miR-3194-3p, hsa-miR-3194-5p, hsa-miR-3199, hsa-miR-32-3p, hsa-miR-32-5p, hsa-miR-3200-5p, hsa-miR-320a-3p, hsa-miR-320b, hsa-miR-320c, hsa-miR-320d,
hsa-miR-320e, hsa-miR-323a-3p, hsa-miR-323a-5p, hsa-miR-324-3p, hsa-miR-324-5p, hsa-miR-325, hsa-miR-326, hsa-miR-328-3p, hsa-miR-329-3p, hsa-miR-329-5p, hsa-miR-330-3p, hsa-miR-330-5p, hsa-miR-331-3p, hsa-miR-335-3p, hsa-miR-337-3p, hsa-miR-338-5p, hsa-miR-339-5p, hsa-miR-33a-3p, hsa-miR-340-5p, hsa-miR-342-3p, hsa-miR-342-5p, hsa-miR-345-5p, hsa-miR-346, hsa-miR-34a-3p, hsa-miR-34a-5p,
hsa-miR-34b-3p, hsa-miR-34b-5p, hsa-miR-34c-3p, hsa-miR-34c-5p, hsa-miR-3529-3p, hsa-miR-3529-5p, hsa-miR-3605-5p, hsa-miR-3606-3p, hsa-miR-3609, hsa-miR-361-3p, hsa-miR-361-5p, hsa-miR-3611, hsa-miR-3612, hsa-miR-3613-3p, hsa-miR-3613-5p, hsa-miR-3614-3p, hsa-miR-3616-5p, hsa-miR-362-3p, hsa-miR-3622a-3p, hsa-miR-3622a-5p, hsa-miR-3622b-3p, hsa-miR-3622b-5p, hsa-miR-363-3p, hsa-miR-363-5p, hsa-miR-3649,
hsa-miR-3650, hsa-miR-3651, hsa-miR-3652, hsa-miR-365a-5p, hsa-miR-365b-5p, hsa-miR-3660, hsa-miR-3661, hsa-miR-3662, hsa-miR-3663-5p, hsa-miR-3664-5p, hsa-miR-3665, hsa-miR-3666, hsa-miR-3667-3p, hsa-miR-3668, hsa-miR-367-3p, hsa-miR-367-5p, hsa-miR-3672, hsa-miR-3674, hsa-miR-3678-3p, hsa-miR-3679-5p, hsa-miR-3680-3p, hsa-miR-3681-3p, hsa-miR-3682-3p, hsa-miR-3684, hsa-miR-3685,
hsa-miR-3688-3p, hsa-miR-3689a-3p, hsa-miR-3689a-5p, hsa-miR-3689b-3p, hsa-miR-3689b-5p, hsa-miR-3689c, hsa-miR-3689d, hsa-miR-3689e, hsa-miR-3689f, hsa-miR-370-3p, hsa-miR-3714, hsa-miR-371a-5p, hsa-miR-371b-5p, hsa-miR-372-3p, hsa-miR-372-5p, hsa-miR-373-3p, hsa-miR-373-5p, hsa-miR-374a-3p, hsa-miR-374a-5p, hsa-miR-374b-5p, hsa-miR-375-3p, hsa-miR-376a-3p, hsa-miR-376b-3p, hsa-miR-376c-3p, hsa-miR-377-3p,
hsa-miR-377-5p, hsa-miR-378a-5p, hsa-miR-379-5p, hsa-miR-380-3p, hsa-miR-380-5p, hsa-miR-381-3p, hsa-miR-382-5p, hsa-miR-383-3p, hsa-miR-383-5p, hsa-miR-3907, hsa-miR-3908, hsa-miR-3909, hsa-miR-3911, hsa-miR-3913-5p, hsa-miR-3915, hsa-miR-3922-3p, hsa-miR-3922-5p, hsa-miR-3923, hsa-miR-3924, hsa-miR-3926, hsa-miR-3928-3p, hsa-miR-3929, hsa-miR-3934-5p, hsa-miR-3940-5p, hsa-miR-3941,
hsa-miR-3942-3p, hsa-miR-3943, hsa-miR-3944-5p, hsa-miR-3945, hsa-miR-3973, hsa-miR-3976, hsa-miR-3978, hsa-miR-409-3p, hsa-miR-410-3p, hsa-miR-411-5p, hsa-miR-412-3p, hsa-miR-421, hsa-miR-423-3p, hsa-miR-423-5p, hsa-miR-424-3p, hsa-miR-424-5p, hsa-miR-425-3p, hsa-miR-425-5p, hsa-miR-4252, hsa-miR-4257, hsa-miR-4261, hsa-miR-4262, hsa-miR-4265, hsa-miR-4267, hsa-miR-4268,
hsa-miR-4270, hsa-miR-4271, hsa-miR-4273, hsa-miR-4275, hsa-miR-4276, hsa-miR-4277, hsa-miR-4279, hsa-miR-4282, hsa-miR-4284, hsa-miR-429, hsa-miR-4294, hsa-miR-4295, hsa-miR-4296, hsa-miR-4297, hsa-miR-4298, hsa-miR-4300, hsa-miR-4307, hsa-miR-431-5p, hsa-miR-4310, hsa-miR-4311, hsa-miR-4314, hsa-miR-4318, hsa-miR-4322, hsa-miR-4325, hsa-miR-4326,
hsa-miR-4330, hsa-miR-4418, hsa-miR-4422, hsa-miR-4423-3p, hsa-miR-4423-5p, hsa-miR-4424, hsa-miR-4428, hsa-miR-4429, hsa-miR-4430, hsa-miR-4432, hsa-miR-4433a-3p, hsa-miR-4433b-3p, hsa-miR-4434, hsa-miR-4435, hsa-miR-4436b-3p, hsa-miR-4437, hsa-miR-4438, hsa-miR-4441, hsa-miR-4444, hsa-miR-4446-5p, hsa-miR-4447, hsa-miR-4452, hsa-miR-4454, hsa-miR-4455, hsa-miR-4456,
hsa-miR-4457, hsa-miR-4458, hsa-miR-4460, hsa-miR-4465, hsa-miR-4466, hsa-miR-4468, hsa-miR-4469, hsa-miR-4470, hsa-miR-4472, hsa-miR-4475, hsa-miR-4477a, hsa-miR-4478, hsa-miR-4481, hsa-miR-4482-3p, hsa-miR-4482-5p, hsa-miR-4485-5p, hsa-miR-4486, hsa-miR-4491, hsa-miR-4494, hsa-miR-4495, hsa-miR-449a, hsa-miR-449b-5p, hsa-miR-449c-3p, hsa-miR-449c-5p, hsa-miR-4500,
hsa-miR-4502, hsa-miR-4504, hsa-miR-4505, hsa-miR-4506, hsa-miR-4507, hsa-miR-450a-1-3p, hsa-miR-450a-5p, hsa-miR-450b-5p, hsa-miR-4510, hsa-miR-4511, hsa-miR-4514, hsa-miR-4516, hsa-miR-4517, hsa-miR-4518, hsa-miR-451b, hsa-miR-452-3p, hsa-miR-4522, hsa-miR-4524a-3p, hsa-miR-4524a-5p, hsa-miR-4524b-3p, hsa-miR-4524b-5p, hsa-miR-4525, hsa-miR-4526, hsa-miR-4528, hsa-miR-4531,
hsa-miR-4533, hsa-miR-4536-3p, hsa-miR-4537, hsa-miR-4539, hsa-miR-454-3p, hsa-miR-454-5p, hsa-miR-455-3p, hsa-miR-4632-3p, hsa-miR-4632-5p, hsa-miR-4635, hsa-miR-4638-5p, hsa-miR-4639-3p, hsa-miR-4639-5p, hsa-miR-4640-5p, hsa-miR-4641, hsa-miR-4643, hsa-miR-4645-3p, hsa-miR-4645-5p, hsa-miR-4646-5p, hsa-miR-4648, hsa-miR-4649-3p, hsa-miR-4649-5p, hsa-miR-4651, hsa-miR-4652-3p, hsa-miR-4653-3p,
hsa-miR-4654, hsa-miR-4657, hsa-miR-4659a-5p, hsa-miR-4659b-5p, hsa-miR-466, hsa-miR-4661-5p, hsa-miR-4662a-5p, hsa-miR-4663, hsa-miR-4664-5p, hsa-miR-4665-3p, hsa-miR-4665-5p, hsa-miR-4666a-3p, hsa-miR-4666a-5p, hsa-miR-4666b, hsa-miR-4668-3p, hsa-miR-4668-5p, hsa-miR-4670-3p, hsa-miR-4672, hsa-miR-4673, hsa-miR-4676-5p, hsa-miR-4677-3p, hsa-miR-4677-5p, hsa-miR-4679, hsa-miR-4680-5p, hsa-miR-4681,
hsa-miR-4682, hsa-miR-4683, hsa-miR-4685-5p, hsa-miR-4687-5p, hsa-miR-4688, hsa-miR-4689, hsa-miR-4690-3p, hsa-miR-4691-5p, hsa-miR-4692, hsa-miR-4694-3p, hsa-miR-4695-5p, hsa-miR-4696, hsa-miR-4697-3p, hsa-miR-4698, hsa-miR-4699-3p, hsa-miR-4699-5p, hsa-miR-4701-3p, hsa-miR-4701-5p, hsa-miR-4704-5p, hsa-miR-4705, hsa-miR-4707-5p, hsa-miR-4708-5p, hsa-miR-4709-3p, hsa-miR-4711-3p, hsa-miR-4714-5p,
hsa-miR-4715-3p, hsa-miR-4717-5p, hsa-miR-4719, hsa-miR-4720-5p, hsa-miR-4721, hsa-miR-4722-3p, hsa-miR-4722-5p, hsa-miR-4723-3p, hsa-miR-4723-5p, hsa-miR-4724-5p, hsa-miR-4725-3p, hsa-miR-4726-3p, hsa-miR-4726-5p, hsa-miR-4728-3p, hsa-miR-4728-5p, hsa-miR-4729, hsa-miR-4731-3p, hsa-miR-4731-5p, hsa-miR-4735-5p, hsa-miR-4736, hsa-miR-4738-3p, hsa-miR-4738-5p, hsa-miR-4739, hsa-miR-4743-3p, hsa-miR-4743-5p,
hsa-miR-4745-5p, hsa-miR-4746-3p, hsa-miR-4747-3p, hsa-miR-4747-5p, hsa-miR-4753-3p, hsa-miR-4755-3p, hsa-miR-4755-5p, hsa-miR-4756-5p, hsa-miR-4757-5p, hsa-miR-4758-5p, hsa-miR-4759, hsa-miR-4760-5p, hsa-miR-4761-3p, hsa-miR-4762-3p, hsa-miR-4762-5p, hsa-miR-4764-3p, hsa-miR-4766-5p, hsa-miR-4767, hsa-miR-4768-3p, hsa-miR-4768-5p, hsa-miR-4769-5p, hsa-miR-4771, hsa-miR-4772-3p, hsa-miR-4772-5p, hsa-miR-4773,
hsa-miR-4775, hsa-miR-4776-3p, hsa-miR-4777-5p, hsa-miR-4778-3p, hsa-miR-4784, hsa-miR-4786-3p, hsa-miR-4786-5p, hsa-miR-4789-3p, hsa-miR-4789-5p, hsa-miR-4793-3p, hsa-miR-4794, hsa-miR-4796-3p, hsa-miR-4797-5p, hsa-miR-4798-3p, hsa-miR-4799-3p, hsa-miR-4801, hsa-miR-4802-5p, hsa-miR-4803, hsa-miR-483-3p, hsa-miR-484, hsa-miR-485-3p, hsa-miR-485-5p, hsa-miR-486-3p, hsa-miR-486-5p, hsa-miR-488-5p,
hsa-miR-489-3p, hsa-miR-490-3p, hsa-miR-490-5p, hsa-miR-493-3p, hsa-miR-493-5p, hsa-miR-494-3p, hsa-miR-495-3p, hsa-miR-495-5p, hsa-miR-496, hsa-miR-497-5p, hsa-miR-498-5p, hsa-miR-4999-5p, hsa-miR-499a-3p, hsa-miR-499a-5p, hsa-miR-499b-3p, hsa-miR-499b-5p, hsa-miR-5000-5p, hsa-miR-5001-3p, hsa-miR-5006-3p, hsa-miR-5007-3p, hsa-miR-5007-5p, hsa-miR-5008-3p, hsa-miR-5009-3p, hsa-miR-500a-3p, hsa-miR-500a-5p,
hsa-miR-500b-3p, hsa-miR-501-3p, hsa-miR-501-5p, hsa-miR-5010-3p, hsa-miR-5010-5p, hsa-miR-5011-3p, hsa-miR-5011-5p, hsa-miR-502-3p, hsa-miR-502-5p, hsa-miR-503-3p, hsa-miR-503-5p, hsa-miR-504-3p, hsa-miR-504-5p, hsa-miR-505-3p, hsa-miR-505-5p, hsa-miR-507, hsa-miR-508-3p, hsa-miR-508-5p, hsa-miR-5087, hsa-miR-5088-5p, hsa-miR-5089-5p, hsa-miR-509-3-5p, hsa-miR-509-5p, hsa-miR-5090, hsa-miR-5093,
hsa-miR-5094, hsa-miR-510-3p, hsa-miR-5100, hsa-miR-511-3p, hsa-miR-512-3p, hsa-miR-513a-3p, hsa-miR-513b-5p, hsa-miR-513c-3p, hsa-miR-513c-5p, hsa-miR-514a-5p, hsa-miR-514b-5p, hsa-miR-516a-3p, hsa-miR-516b-3p, hsa-miR-517a-3p, hsa-miR-517b-3p, hsa-miR-517c-3p, hsa-miR-5186, hsa-miR-5189-3p, hsa-miR-5189-5p, hsa-miR-518a-3p, hsa-miR-518a-5p, hsa-miR-518b, hsa-miR-518c-3p, hsa-miR-518c-5p, hsa-miR-518d-3p,
hsa-miR-518d-5p, hsa-miR-518e-5p, hsa-miR-518f-3p, hsa-miR-518f-5p, hsa-miR-5190, hsa-miR-5193, hsa-miR-5194, hsa-miR-5195-3p, hsa-miR-5196-3p, hsa-miR-5196-5p, hsa-miR-5197-5p, hsa-miR-519a-5p, hsa-miR-519b-5p, hsa-miR-519c-3p, hsa-miR-519c-5p, hsa-miR-519d-3p, hsa-miR-520a-3p, hsa-miR-520b-3p, hsa-miR-520c-3p, hsa-miR-520c-5p, hsa-miR-520d-3p, hsa-miR-520d-5p, hsa-miR-520e-3p, hsa-miR-520g-3p, hsa-miR-520g-5p,
hsa-miR-520h, hsa-miR-522-5p, hsa-miR-523-5p, hsa-miR-524-5p, hsa-miR-526a-5p, hsa-miR-526b-3p, hsa-miR-526b-5p, hsa-miR-527, hsa-miR-532-3p, hsa-miR-539-3p, hsa-miR-539-5p, hsa-miR-541-3p, hsa-miR-542-3p, hsa-miR-544a, hsa-miR-545-3p, hsa-miR-548a-5p, hsa-miR-548aa, hsa-miR-548ab, hsa-miR-548ac, hsa-miR-548ad-5p, hsa-miR-548ae-3p, hsa-miR-548ae-5p, hsa-miR-548ag, hsa-miR-548ah-3p, hsa-miR-548ah-5p,
hsa-miR-548ai, hsa-miR-548aj-3p, hsa-miR-548aj-5p, hsa-miR-548ak, hsa-miR-548am-3p, hsa-miR-548am-5p, hsa-miR-548ao-5p, hsa-miR-548ap-3p, hsa-miR-548ap-5p, hsa-miR-548aq-3p, hsa-miR-548aq-5p, hsa-miR-548ar-5p, hsa-miR-548as-3p, hsa-miR-548as-5p, hsa-miR-548at-3p, hsa-miR-548at-5p, hsa-miR-548au-3p, hsa-miR-548au-5p, hsa-miR-548av-3p, hsa-miR-548av-5p, hsa-miR-548aw, hsa-miR-548ax, hsa-miR-548ay-3p, hsa-miR-548ay-5p, hsa-miR-548b-3p,
hsa-miR-548b-5p, hsa-miR-548ba, hsa-miR-548bb-3p, hsa-miR-548bb-5p, hsa-miR-548c-3p, hsa-miR-548c-5p, hsa-miR-548d-3p, hsa-miR-548d-5p, hsa-miR-548e-5p, hsa-miR-548f-5p, hsa-miR-548g-3p, hsa-miR-548g-5p, hsa-miR-548h-3p, hsa-miR-548h-5p, hsa-miR-548i, hsa-miR-548j-3p, hsa-miR-548j-5p, hsa-miR-548k, hsa-miR-548m, hsa-miR-548n, hsa-miR-548o-3p, hsa-miR-548o-5p, hsa-miR-548p, hsa-miR-548q, hsa-miR-548s,
hsa-miR-548t-3p, hsa-miR-548u, hsa-miR-548w, hsa-miR-548x-3p, hsa-miR-548x-5p, hsa-miR-548y, hsa-miR-548z, hsa-miR-550a-3p, hsa-miR-550b-2-5p, hsa-miR-550b-3p, hsa-miR-551b-5p, hsa-miR-552-5p, hsa-miR-555, hsa-miR-557, hsa-miR-5571-5p, hsa-miR-5572, hsa-miR-5580-3p, hsa-miR-5581-5p, hsa-miR-5582-3p, hsa-miR-5582-5p, hsa-miR-5583-5p, hsa-miR-5584-5p, hsa-miR-5585-3p, hsa-miR-5585-5p, hsa-miR-5587-3p,
hsa-miR-5588-5p, hsa-miR-5589-5p, hsa-miR-559, hsa-miR-5590-3p, hsa-miR-5590-5p, hsa-miR-5591-5p, hsa-miR-561-3p, hsa-miR-562, hsa-miR-563, hsa-miR-567, hsa-miR-5680, hsa-miR-5683, hsa-miR-5685, hsa-miR-5688, hsa-miR-5689, hsa-miR-5691, hsa-miR-5692a, hsa-miR-5692b, hsa-miR-5692c, hsa-miR-5693, hsa-miR-5696, hsa-miR-5698, hsa-miR-570-3p, hsa-miR-570-5p, hsa-miR-5701,
hsa-miR-5702, hsa-miR-5703, hsa-miR-5704, hsa-miR-5705, hsa-miR-573, hsa-miR-575, hsa-miR-576-3p, hsa-miR-577, hsa-miR-578, hsa-miR-5787, hsa-miR-579-3p, hsa-miR-580-3p, hsa-miR-580-5p, hsa-miR-581, hsa-miR-582-3p, hsa-miR-583, hsa-miR-584-3p, hsa-miR-584-5p, hsa-miR-588, hsa-miR-589-5p, hsa-miR-590-3p, hsa-miR-592, hsa-miR-593-3p, hsa-miR-593-5p, hsa-miR-597-3p,
hsa-miR-599, hsa-miR-600, hsa-miR-603, hsa-miR-604, hsa-miR-605-5p, hsa-miR-606, hsa-miR-607, hsa-miR-6071, hsa-miR-6074, hsa-miR-6076, hsa-miR-6077, hsa-miR-608, hsa-miR-6086, hsa-miR-6089, hsa-miR-6090, hsa-miR-612, hsa-miR-6124, hsa-miR-6127, hsa-miR-6129, hsa-miR-613, hsa-miR-6130, hsa-miR-6131, hsa-miR-6132, hsa-miR-6133, hsa-miR-615-3p,
hsa-miR-616-3p, hsa-miR-616-5p, hsa-miR-617, hsa-miR-619-5p, hsa-miR-620, hsa-miR-622, hsa-miR-623, hsa-miR-625-5p, hsa-miR-627-3p, hsa-miR-628-3p, hsa-miR-630, hsa-miR-631, hsa-miR-636, hsa-miR-637, hsa-miR-642a-3p, hsa-miR-642b-3p, hsa-miR-643, hsa-miR-646, hsa-miR-647, hsa-miR-649, hsa-miR-6499-3p, hsa-miR-6499-5p, hsa-miR-650, hsa-miR-6501-3p, hsa-miR-6501-5p,
hsa-miR-6503-3p, hsa-miR-6504-3p, hsa-miR-6504-5p, hsa-miR-6505-3p, hsa-miR-6505-5p, hsa-miR-6506-5p, hsa-miR-6507-5p, hsa-miR-6508-3p, hsa-miR-651-3p, hsa-miR-6511a-3p, hsa-miR-6511a-5p, hsa-miR-6511b-3p, hsa-miR-6511b-5p, hsa-miR-6512-3p, hsa-miR-6513-5p, hsa-miR-6514-3p, hsa-miR-6514-5p, hsa-miR-6515-3p, hsa-miR-6516-3p, hsa-miR-6516-5p, hsa-miR-652-3p, hsa-miR-654-3p, hsa-miR-654-5p, hsa-miR-655-5p, hsa-miR-656-3p,
hsa-miR-657, hsa-miR-658, hsa-miR-659-5p, hsa-miR-660-3p, hsa-miR-660-5p, hsa-miR-661, hsa-miR-664a-3p, hsa-miR-664a-5p, hsa-miR-664b-3p, hsa-miR-665, hsa-miR-668-3p, hsa-miR-668-5p, hsa-miR-670-3p, hsa-miR-670-5p, hsa-miR-671-5p, hsa-miR-6715a-3p, hsa-miR-6718-5p, hsa-miR-6719-3p, hsa-miR-6720-3p, hsa-miR-6720-5p, hsa-miR-6721-5p, hsa-miR-6722-3p, hsa-miR-6726-5p, hsa-miR-6727-3p, hsa-miR-6729-3p,
hsa-miR-6729-5p, hsa-miR-6730-3p, hsa-miR-6731-3p, hsa-miR-6731-5p, hsa-miR-6732-3p, hsa-miR-6733-5p, hsa-miR-6734-3p, hsa-miR-6734-5p, hsa-miR-6735-3p, hsa-miR-6735-5p, hsa-miR-6736-3p, hsa-miR-6736-5p, hsa-miR-6737-3p, hsa-miR-6737-5p, hsa-miR-6738-3p, hsa-miR-6738-5p, hsa-miR-6739-3p, hsa-miR-6739-5p, hsa-miR-6741-3p, hsa-miR-6742-3p, hsa-miR-6743-5p, hsa-miR-6744-3p, hsa-miR-6745, hsa-miR-6746-5p, hsa-miR-6747-3p,
hsa-miR-6747-5p, hsa-miR-6749-3p, hsa-miR-6749-5p, hsa-miR-675-3p, hsa-miR-675-5p, hsa-miR-6750-3p, hsa-miR-6752-3p, hsa-miR-6753-5p, hsa-miR-6754-3p, hsa-miR-6754-5p, hsa-miR-6756-3p, hsa-miR-6756-5p, hsa-miR-6758-5p, hsa-miR-6759-5p, hsa-miR-676-3p, hsa-miR-6760-3p, hsa-miR-6760-5p, hsa-miR-6762-3p, hsa-miR-6763-3p, hsa-miR-6763-5p, hsa-miR-6764-3p, hsa-miR-6764-5p, hsa-miR-6765-3p, hsa-miR-6766-5p, hsa-miR-6768-3p,
hsa-miR-6769a-5p, hsa-miR-6769b-3p, hsa-miR-6769b-5p, hsa-miR-6770-5p, hsa-miR-6771-5p, hsa-miR-6773-3p, hsa-miR-6774-5p, hsa-miR-6775-3p, hsa-miR-6775-5p, hsa-miR-6776-3p, hsa-miR-6777-3p, hsa-miR-6778-3p, hsa-miR-6778-5p, hsa-miR-6779-5p, hsa-miR-6780a-3p, hsa-miR-6780a-5p, hsa-miR-6780b-5p, hsa-miR-6781-3p, hsa-miR-6782-5p, hsa-miR-6783-3p, hsa-miR-6783-5p, hsa-miR-6784-3p, hsa-miR-6785-5p, hsa-miR-6787-3p, hsa-miR-6788-5p,
hsa-miR-6789-3p, hsa-miR-6790-3p, hsa-miR-6791-3p, hsa-miR-6792-3p, hsa-miR-6792-5p, hsa-miR-6793-5p, hsa-miR-6794-3p, hsa-miR-6796-5p, hsa-miR-6797-3p, hsa-miR-6799-3p, hsa-miR-6799-5p, hsa-miR-6805-3p, hsa-miR-6806-5p, hsa-miR-6807-5p, hsa-miR-6808-5p, hsa-miR-6809-3p, hsa-miR-6811-3p, hsa-miR-6811-5p, hsa-miR-6812-5p, hsa-miR-6815-5p, hsa-miR-6819-3p, hsa-miR-6819-5p, hsa-miR-6821-3p, hsa-miR-6821-5p, hsa-miR-6822-3p,
hsa-miR-6823-3p, hsa-miR-6823-5p, hsa-miR-6824-3p, hsa-miR-6824-5p, hsa-miR-6825-5p, hsa-miR-6826-5p, hsa-miR-6827-5p, hsa-miR-6828-3p, hsa-miR-6829-3p, hsa-miR-6830-5p, hsa-miR-6832-3p, hsa-miR-6833-3p, hsa-miR-6833-5p, hsa-miR-6835-3p, hsa-miR-6836-3p, hsa-miR-6836-5p, hsa-miR-6837-3p, hsa-miR-6837-5p, hsa-miR-6838-5p, hsa-miR-6840-3p, hsa-miR-6842-3p, hsa-miR-6843-3p, hsa-miR-6844, hsa-miR-6845-3p, hsa-miR-6847-3p,
hsa-miR-6848-3p, hsa-miR-6849-3p, hsa-miR-6851-5p, hsa-miR-6852-3p, hsa-miR-6852-5p, hsa-miR-6853-3p, hsa-miR-6855-5p, hsa-miR-6856-3p, hsa-miR-6856-5p, hsa-miR-6858-3p, hsa-miR-6858-5p, hsa-miR-6860, hsa-miR-6862-3p, hsa-miR-6864-3p, hsa-miR-6865-5p, hsa-miR-6866-3p, hsa-miR-6867-5p, hsa-miR-6868-5p, hsa-miR-6870-5p, hsa-miR-6871-5p, hsa-miR-6872-3p, hsa-miR-6873-3p, hsa-miR-6873-5p, hsa-miR-6874-3p, hsa-miR-6875-3p,
hsa-miR-6877-3p, hsa-miR-6878-3p, hsa-miR-6878-5p, hsa-miR-6879-5p, hsa-miR-6880-5p, hsa-miR-6881-3p, hsa-miR-6882-3p, hsa-miR-6883-3p, hsa-miR-6883-5p, hsa-miR-6884-5p, hsa-miR-6886-3p, hsa-miR-6888-3p, hsa-miR-6888-5p, hsa-miR-6890-3p, hsa-miR-6892-5p, hsa-miR-6893-3p, hsa-miR-6893-5p, hsa-miR-7-1-3p, hsa-miR-7-2-3p, hsa-miR-7-5p, hsa-miR-708-3p, hsa-miR-708-5p, hsa-miR-7106-3p, hsa-miR-7106-5p, hsa-miR-7110-3p,
hsa-miR-7111-3p, hsa-miR-7111-5p, hsa-miR-7112-5p, hsa-miR-7113-5p, hsa-miR-7114-5p, hsa-miR-7151-3p, hsa-miR-7153-5p, hsa-miR-7155-3p, hsa-miR-7155-5p, hsa-miR-7156-5p, hsa-miR-7157-3p, hsa-miR-7157-5p, hsa-miR-7158-3p, hsa-miR-7159-3p, hsa-miR-7160-5p, hsa-miR-7161-5p, hsa-miR-7162-3p, hsa-miR-7162-5p, hsa-miR-744-3p, hsa-miR-744-5p, hsa-miR-758-5p, hsa-miR-760, hsa-miR-764, hsa-miR-765, hsa-miR-766-3p,
hsa-miR-766-5p, hsa-miR-767-5p, hsa-miR-769-3p, hsa-miR-769-5p, hsa-miR-7703, hsa-miR-7843-3p, hsa-miR-7843-5p, hsa-miR-7844-5p, hsa-miR-7845-5p, hsa-miR-7847-3p, hsa-miR-7849-3p, hsa-miR-7850-5p, hsa-miR-7853-5p, hsa-miR-7856-5p, hsa-miR-7977, hsa-miR-802, hsa-miR-8052, hsa-miR-8054, hsa-miR-8055, hsa-miR-8057, hsa-miR-8060, hsa-miR-8061, hsa-miR-8063, hsa-miR-8064, hsa-miR-8066,
hsa-miR-8069, hsa-miR-8070, hsa-miR-8073, hsa-miR-8077, hsa-miR-8079, hsa-miR-8080, hsa-miR-8085, hsa-miR-8087, hsa-miR-8088, hsa-miR-8485, hsa-miR-873-5p, hsa-miR-874-3p, hsa-miR-875-5p, hsa-miR-876-3p, hsa-miR-877-3p, hsa-miR-877-5p, hsa-miR-885-3p, hsa-miR-887-5p, hsa-miR-888-3p, hsa-miR-888-5p, hsa-miR-889-3p, hsa-miR-891b, hsa-miR-9-5p, hsa-miR-920, hsa-miR-921,
hsa-miR-924, hsa-miR-92a-1-5p, hsa-miR-92a-3p, hsa-miR-92b-3p, hsa-miR-93-3p, hsa-miR-93-5p, hsa-miR-935, hsa-miR-938, hsa-miR-939-3p, hsa-miR-939-5p, hsa-miR-940, hsa-miR-941, hsa-miR-942-3p, hsa-miR-942-5p, hsa-miR-943, hsa-miR-944, hsa-miR-9500, hsa-miR-96-3p, hsa-miR-96-5p, hsa-miR-98-3p, hsa-miR-98-5p, hsa-miR-99a-5p, hsa-miR-99b-5p

microRNA set: catalytic step 2 spliceosome (GO:0071013)
